Glaucoma potential Genes
Homo sapiens, Enrichr library Enrichr Users Contributed Lists 2020

Set type: gene lists contributed by users
Resource: https://maayanlab.cloud/Enrichr

Genes (16):
- ATXN2 (ataxin 2)
- ADAMTS6 (ADAM metallopeptidase with thrombospondin type 1 motif 6)
- ANKH (ANKH inorganic pyrophosphate transport regulator)
- ANTXR1 (ANTXR cell adhesion molecule 1)
- ARHGEF12 (Rho guanine nucleotide exchange factor 12)
- CAPZA1 (capping actin protein of muscle Z-line subunit alpha 1)
- AFAP1 (actin filament associated protein 1)
- ANGPT1 (angiopoietin 1)
- ABCA1 (ATP binding cassette subfamily A member 1)
- CAV1 (caveolin 1)
- ANGPTL2 (angiopoietin like 2)
- BCAS3 (BCAS3 microtubule associated cell migration factor)
- ALDH9A1 (aldehyde dehydrogenase 9 family member A1)
- ANAPC1 (anaphase promoting complex subunit 1)
- CAV2 (caveolin 2)
- ANGPT2 (angiopoietin 2)
